Compound: Baloxavir
Species: Homo sapiens
Database: Probes & Drugs

Targets (4):
- BLOC1S6 (biogenesis of lysosomal organelles complex 1 subunit 6): biochemical pActivity 8.6; cellular pActivity 7.04
- ABCB11 (ATP binding cassette subfamily B member 11): biochemical pActivity 4.62
- SLC18A2 (solute carrier family 18 member A2): biochemical pActivity 4.66
- OPRM1 (opioid receptor mu 1): biochemical pActivity 4.66
